Organism: Xenopus laevis
Source: Gene Ontology annotations
Aspect: cellular component
Evidence codes: IEA electronic annotation

Genes annotated directly: part of, IEA (5):
- atp6v0a1.S (ATPase, H+ transporting, lysosomal V0 subunit a1 S homeolog)
- atp6v0a4.L (ATPase H+ transporting V0 subunit a4 L homeolog)
- tcirg1.L (T cell immune regulator 1, ATPase H+ transporting V0 subunit a3 L homeolog)
- atp6v0a1.L (ATPase, H+ transporting, lysosomal V0 subunit a1 L homeolog)
- atp6v0a2.L (ATPase H+ transporting V0 subunit a2 L homeolog)

GO term: vacuolar proton-transporting V-type ATPase, V0 domain
The V0 domain of a proton-transporting V-type ATPase found in the vacuolar membrane.
Identifier: GO:0000220
Synonyms: vacuolar hydrogen ion-transporting ATPase V0 domain
Parent terms: is a proton-transporting V-type ATPase, V0 domain; part of vacuolar proton-transporting V-type ATPase complex
